# Charcot-Marie-Tooth disease, demyelinating, IIA 1I

Organism: Homo sapiens
Source: GenCC gene-disease validity submissions

Genes (1):
- POLR3B (RNA polymerase III subunit B): strong (autosomal dominant, Labcorp Genetics (formerly Invitae)) PMID:33417887 PMID:34666706; strong (autosomal dominant, PanelApp Australia) PMID:22036171 PMID:22036172

Identifier: MONDO:0030677
